microRNA set: MLXIP
Species: Homo sapiens
Database: miEAA, miRTarBase mature

microRNAs (112):
hsa-miR-30a-5p, hsa-miR-6808-5p, hsa-miR-6077, hsa-miR-1914-5p, hsa-miR-362-3p, hsa-miR-30d-5p, hsa-miR-3674, hsa-miR-5581-5p, hsa-miR-4298, hsa-miR-1321, hsa-miR-8064, hsa-miR-15a-5p, hsa-miR-5698, hsa-miR-1302, hsa-miR-30b-5p, hsa-miR-421, hsa-miR-4524a-3p, hsa-miR-873-5p, hsa-miR-106b-5p, hsa-miR-4710, hsa-miR-504-3p, hsa-miR-6804-5p, hsa-miR-3135b, hsa-miR-6816-3p, hsa-miR-4430,
hsa-miR-20b-5p, hsa-miR-3150b-3p, hsa-miR-6858-5p, hsa-miR-940, hsa-miR-1286, hsa-miR-3941, hsa-miR-30c-5p, hsa-miR-519d-3p, hsa-miR-342-3p, hsa-miR-4524b-3p, hsa-miR-20a-5p, hsa-miR-4510, hsa-miR-4689, hsa-miR-3614-3p, hsa-miR-6128, hsa-miR-377-3p, hsa-miR-143-5p, hsa-miR-335-5p, hsa-miR-3173-5p, hsa-miR-4732-5p, hsa-miR-4784, hsa-miR-1827, hsa-miR-4297, hsa-miR-4476, hsa-miR-561-5p,
hsa-miR-6785-5p, hsa-miR-483-5p, hsa-miR-122-5p, hsa-miR-150-3p, hsa-miR-129-5p, hsa-miR-1299, hsa-miR-500b-3p, hsa-miR-1207-5p, hsa-miR-6799-3p, hsa-miR-140-3p, hsa-miR-6130, hsa-miR-603, hsa-miR-329-3p, hsa-miR-195-5p, hsa-miR-6890-3p, hsa-miR-6883-5p, hsa-miR-93-5p, hsa-miR-4763-3p, hsa-miR-4722-5p, hsa-miR-875-3p, hsa-miR-6127, hsa-miR-17-5p, hsa-miR-6758-5p, hsa-miR-6801-5p, hsa-miR-3652,
hsa-miR-3065-3p, hsa-miR-3922-5p, hsa-miR-4714-3p, hsa-miR-8485, hsa-miR-4756-5p, hsa-miR-98-5p, hsa-miR-877-5p, hsa-miR-4739, hsa-miR-6832-5p, hsa-miR-15b-5p, hsa-miR-383-3p, hsa-miR-4284, hsa-miR-6876-5p, hsa-miR-6893-5p, hsa-miR-6873-5p, hsa-miR-1182, hsa-miR-216b-3p, hsa-miR-6499-3p, hsa-miR-4728-5p, hsa-miR-5689, hsa-miR-662, hsa-miR-149-3p, hsa-miR-6871-3p, hsa-miR-26b-5p, hsa-miR-193a-5p,
hsa-miR-4793-5p, hsa-miR-6129, hsa-miR-6856-5p, hsa-miR-30e-5p, hsa-miR-6736-3p, hsa-miR-6802-3p, hsa-miR-16-5p, hsa-miR-1304-3p, hsa-miR-5695, hsa-miR-216a-5p, hsa-miR-6133, hsa-miR-6787-3p
